intracellular potassium ion homeostasis
Dictyostelium discoideum, Gene Ontology annotations

A homeostatic process involved in the maintenance of a steady state level of potassium ions within a cell.

Identifier: GO:0030007
Synonyms: cellular potassium ion homeostasis
Parent terms: is a intracellular monoatomic cation homeostasis; is a potassium ion homeostasis
Aspect: biological process
Evidence codes: IBA biological aspect of ancestor

Genes annotated directly (3):
- DDB_G0267924 (Na+/K+ ATPase): involved in, IBA
- DDB_G0292412 (cation transporter): involved in, IBA
- ionA (ATPase, P-type cation exchange, alpha subunit): involved in, IBA
